sensitization (GO:0046960)
Drosophila melanogaster, FlyEnrichr library GO Biological Process GeneRIF

Set type: genes linked to the term through PubMed papers that mention both

Genes (10):
Btk, dpp, Dronc, egr, Mad, Met, Or47b, Sur, Syn, Tk
